Transcription factor: Dmel\CG13204 (uncharacterized protein)
Species: Drosophila melanogaster
Database: TFLink, small- and large-scale evidence

Targets (16):
- CG45071 (uncharacterized protein)
- Dic1 (Dicarboxylate carrier 1)
- Ogdh (Oxoglutarate dehydrogenase)
- nvy (nervy)
- CG43658 (uncharacterized protein)
- Actn (alpha actinin)
- pdgy (pudgy)
- CG12104 (uncharacterized protein)
- CG33791-RB
- CG6854
- CG32316
- CG33791 (uncharacterized protein)
- Ctps (CTP synthase)
- tapas (tapas)
- CG18170 (uncharacterized protein)
- Dyro (Dpt-YFP repressor by overexpression)
